# negative regulation of kinetochore assembly

Organism: Saccharomyces cerevisiae S288C
Source: Gene Ontology annotations
Aspect: biological process
Evidence codes: IMP mutant phenotype

Any process that stops, prevents or reduces the frequency, rate or extent of kinetochore assembly.

Genes annotated directly (1):
- CNN1 (centromere-binding protein CNN1): involved in, IMP PMID:22561345

Identifier: GO:1905560
Synonyms: down regulation of kinetochore assembly; down regulation of kinetochore biogenesis; down-regulation of kinetochore assembly; downregulation of kinetochore assembly
Parent terms: is a negative regulation of protein-containing complex assembly; is a regulation of kinetochore assembly; is a negative regulation of organelle assembly; is a negative regulation of chromosome organization
Regulates: negatively regulates kinetochore assembly
